GO term: apelin receptor activity
Species: Homo sapiens
Database: Gene Ontology annotations
Description: Combining with the peptide apelin to initiate a change in cell activity.
Identifier: GO:0060182
Parent terms: is a G protein-coupled peptide receptor activity
Aspect: molecular function
Evidence codes: IBA biological aspect of ancestor; IDA direct assay; IEA electronic annotation

Genes annotated directly (1):
- APLNR (apelin receptor): enables, IDA PMID:22810587; IDA PMID:38428423; IBA; IEA
